regulation of mitotic sister chromatid separation
Bos taurus, Gene Ontology annotations

Any process that modulates the frequency, rate or extent of mitotic sister chromatid separation. Mitotic sister chromatid separation is the process in which sister chromatids are physically detached from each other during mitosis.

Identifier: GO:0010965
Parent terms: is a regulation of chromosome separation
Regulates: regulates mitotic sister chromatid separation
Child terms with annotated genes: regulation of mitotic cell cycle spindle assembly checkpoint (11); positive regulation of mitotic sister chromatid separation (12); negative regulation of mitotic sister chromatid separation (21)
Aspect: biological process
Evidence codes: IEA electronic annotation

Genes annotated directly (1):
- TPR (translocated promoter region, nuclear basket protein): involved in, IEA

Further genes annotated to more specific terms (38):
- A0ACM8Q8X2
- ZWILCH (zwilch kinetochore protein)
- TTK (TTK protein kinase)
- LCMT1 (leucine carboxyl methyltransferase 1)
- SPDL1 (spindle apparatus coiled-coil protein 1)
- ANAPC11 (anaphase promoting complex subunit 11)
- NSMCE2 (NSE2 (MMS21) homolog, SMC5-SMC6 complex SUMO ligase)
- TEX14 (testis expressed 14, intercellular bridge forming factor)
- RB1 (RB transcriptional corepressor 1)
- A0A3Q1M862
- HASPIN (histone H3 associated protein kinase)
- DYNC1LI1 (dynein cytoplasmic 1 light intermediate chain 1)
- XRCC3 (X-ray repair cross complementing 3)
- BUB1B (BUB1 mitotic checkpoint serine/threonine kinase B)
- BUB3 (BUB3 mitotic checkpoint protein)
- CUL3 (cullin 3)
- BIRC5 (baculoviral IAP repeat containing 5)
- BUB1 (BUB1 mitotic checkpoint serine/threonine kinase)
- CDC20 (cell division cycle 20)
- ANAPC15 (anaphase promoting complex subunit 15)
- PRP4K (pre-mRNA processing factor kinase PRP4K)
- CDC23 (cell division cycle 23)
- LOC101904477 (ZW10 interactor-like)
- KNTC1 (kinetochore associated 1)
- ZWINT (ZW10 interacting kinetochore protein)
- SKA1 (spindle and kinetochore associated complex subunit 1)
- PLK1 (polo like kinase 1)
- NDC80 (NDC80 kinetochore complex component)
- ANAPC7 (anaphase promoting complex subunit 7)
- TRIP13 (thyroid hormone receptor interactor 13)
- FBXO5 (F-box protein 5)
- SKA3 (spindle and kinetochore associated complex subunit 3)
- MAD1L1 (mitotic arrest deficient 1 like 1)
- ANAPC5 (anaphase promoting complex subunit 5)
- LOC780876 (MAD2 mitotic arrest deficient-like 1 (yeast)-like)
- ZW10 (zw10 kinetochore protein)
- GEN1 (GEN1 Holliday junction 5' flap endonuclease)
- RAD21 (RAD21 cohesin complex component)
